regulation of red or far-red light signaling pathway
Arabidopsis thaliana, Gene Ontology annotations

Any process that modulates the rate, frequency or extent of the red or far-red signaling pathway, the series of molecular signals initiated upon sensing by photoreceptor molecules of red light or far red light.

Identifier: GO:0090227
Synonyms: regulation of phytochrome signaling pathway; regulation of red or far-red light signalling pathway
Parent terms: is a regulation of signal transduction; is a regulation of response to red or far red light
Regulates: regulates red or far-red light signaling pathway
Child terms with annotated genes: positive regulation of red or far-red light signaling pathway (1)
Aspect: biological process
Evidence codes: IBA biological aspect of ancestor; IMP mutant phenotype

Genes annotated directly (6):
- AT4G34550 (F-box protein): involved in, IMP PMID:29263319
- RFI2 (RING/U-box superfamily protein): involved in, IMP PMID:16384903; IBA
- AT2G16365 (F-box family protein): involved in, IMP PMID:29263319
- AT2G15260 (RING/U-box superfamily protein): involved in, IBA
- AT4G13490 (RING/U-box superfamily protein): involved in, IBA
- SHW1 (short hypocotyl in white light1): involved in, IMP PMID:19704523; IBA

Further genes annotated to more specific terms (1):
PTAC12
